Organism: Mus musculus
Source: miEAA, GO Annotations indirect mature

microRNAs (2):
mmu-miR-149-5p mmu-miR-26a-5p

microRNA set: voltage-gated monoatomic anion channel activity (GO:0008308)
